Disease: Neurodevelopmental Disorder with Seizures and Speech and Walking Impairment
Species: Homo sapiens
Database: Rat Genome Database disease ontology annotations
Description: An autosomal recessive disorder with onset in infancy. Patients show global developmental delay, particularly of speech acquisition, as well as walking difficulties due to hypotonia, hypertonia, spasticity, or poor coordination. Other features include seizures, mild dysmorphic features, and variable short stature.
Identifier: DOID:9000463
Synonyms: DHPS-RELATED CONDITION; NEDSSWI
Parent terms: is a epilepsy; is a Gait Ataxia; is a Neurodevelopmental Disorders; is a Language Development Disorders
Evidence codes: IAGP association of genotype and phenotype

Genes annotated directly (1):
- DHPS (deoxyhypusine synthase): IAGP from ClinVar; IAGP from OMIM; IAGP from ClinVar PMID:25741868; 1 more
